Set: Norum disease
Species: Homo sapiens
Database: Enrichr library Rare Diseases AutoRIF ARCHS4 Predictions
Set type: genes associated with a disease
Resource: https://amp.pharm.mssm.edu/geneshot/

Genes (200):
ACADVL, LAMP1, SERPINC1, CPB2, APOC1, PROC, ARG1, SDS, CFI, ABCB4, RRBP1, MST1, PRODH2, C4BPA, G6PC1, F5, HP, ACSS2, ACSM5, CERS2, ANG, FMO3, TMBIM1, SEMA4G, ARHGEF10L,
SAA4, SERPINA5, AOX1, ADH1B, ORM1, FGL1, ADH6, BAAT, HGD, ASL, HAO2, FGG, C3P1, C1S, NAGLU, IL13RA1, ANGPTL3, SERPIND1, MTND4P20, HNMT, AHSG, TNS3, AFM, F12, ITIH2,
SLC12A4, ABCG8, RETSAT, A2M, P4HB, HRG, MLXIPL, C4B, SLCO1B1, H6PD, SERPINF1, TF, RP5-966M1.6, STEAP3, PCK2, UGT1A4, MAOB, ASGR1, ADH1A, F13B, RP4-608O15.3, PXDC1, PLG, CYP8B1, PC,
APOE, APOC2, NUCB1, FGA, INHBC, CRAT, SEC16B, RBP4, SLC25A47, ALB, HPD, NR1I2, SERPINA7, SLC39A14, UGT2B10, CYP2E1, F9, HAO1, SLC39A7, SERPINA1, GPT, C3, C4A, ALDH4A1, APOH,
MOGS, KNG1, RXRA, AGXT, C8A, SERPINA4, MGAT4B, NR1H4, CYP4A11, SLC22A7, OSGIN1, LRP5, CYP4F2, FTCD, CFB, POR, SELENOP, ITIH1, CYP2C9, ALDH2, CFHR5, EPHX1, MST1P2, AGT, ABCD1,
ATRN, GYS2, HGFAC, CYP2D6, ITIH3, DPYS, PAH, MGAT1, APOC3, ALDH1L1, FGB, GLYCTK, TMT1A, MAT1A, CYP2C8, ACOX2, OTC, SERPINA11, BOK, OAF, HPR, SLC2A2, UGT2B7, HSD17B6, SDF4,
GAA, SLCO2B1, AMBP, ASGR2, SLC22A1, HYAL1, APOC4-APOC2, PON1, TPCN1, F7, TMEM63B, ITIH4, SLC38A3, UROC1, UGT2B4, LDHD, C9, CYP2A6, PCYT2, A1CF, CFHR2, SERPING1, ORM2, ACOT12, GRINA,
HNF4A, C5, ACAA1, VTN, SERPINF2, CYP27A1, NFE2L1, APOA5, HPX, GJB1, TMPRSS6, CES1, HPN, GLUD1, AKR1C4, C6, ACP2, SNTB1, F11, BHMT2, C2, F2, MBL2, C8B, TDO2
